# neurodevelopmental disorder with parkinsonism or other movement abnormalities

Organism: Xenopus laevis
Source: Alliance of Genome Resources disease annotations
Evidence codes: IEA electronic annotation

An autosomal recessive intellectual developmental disorder that is characterized by mild to severe developmental delay or intellectual disability and movement abnormalities including spasticity, early onset-parkinsonism with dystonia, myoclonus, or a combination of these and that has material basis in homozygous or compound heterozygous mutation in the EPG5 gene on chromosome 18q12-q21.

Associated genes (1):
- epg5.L (ectopic P-granules autophagy protein 5 homolog L homeolog): implicated via orthology, IEA based on EPG5 (Hsa)

Identifier: DOID:0051076
Synonyms: NEDPAM
Parent terms: is a autosomal recessive intellectual developmental disorder
